Organism: Homo sapiens
Source: Harmonizome dataset Phosphosite Textmining Biological Term Annotations
Set type: biological term
Association: protein-biological term associations by occurrence of biological term in abstracts of publications describing phosphosite on protein
Measurement: association by text-mining

Genes (685):
EIF4EBP1 PRKAA1 PRKDC RICTOR TFAP2A EYA3 YWHAG GRM7 MCM2 ERN1 PASK EIF2B5 PRKAA2 MIXL1 MAOA CENPU ZFP36 POLR2A MYL12B RPS6KB2 HIP1 RB1 PLK1 RPA2 THRA
ARFIP1 LATS2 BATF FBP1 PRKCZ KCNB1 NR1I2 CTPS1 ARHGAP31 POLR1G EPHA5 TELO2 MAP3K11 EIF5 TTI1 STC2 PLD2 KSR2 BRSK1 EIF6 DLG1 ITPR1 RAD9A GABRB3 KRT18
XRCC5 GATA4 MAPK3 VIM EPHA4 NEK9 GABRA1 OAZ2 RAF1 ACLY SRC FBXW7 H2AX ZIC2 RPS6KB1 ATF4 STK24 SLITRK1 CCDC6 BCL2L1 MAP4K3 TINF2 LAT MEF2C GRK7
TP53 AAK1 TRPC5 MOB1A CRHR1 G6PC1 CDK6 YWHAZ MARS1 BECN1 TBXA2R CDCA5 RAB4A SYN1 PLA2G4A UHRF1 PTPRG PAK1 CAT DBF4 PARD3B MCM3 NOS1 COX4I1 CEP250
SFN CDH5 SIAH2 RAD51 SYNGAP1 NDUFA1 HSF1 SHC3 AMBRA1 COIL NDRG1 ARHGEF2 VAV3 TSC2 MAPK6 SPEN BCAR1 TFEB HES6 PLCG1 MAPK14 GAB1 RPS6 SNW1 SLC12A5
TDP1 CRYAB BRAF FLNC GRM5 TP73 MOK HJURP PTK2B GGA3 NBN CIZ1 CAMK2A ABCA4 TLR5 PARL DCX AQP4 BUB1 NCOA2 BCKDHA ARHGAP12 KCNJ1 DCTN1 CLCN1
STK3 CASP2 HES1 TBC1D4 ARHGDIA H3-3B SELP MAPT ITGB1 ORAI1 TLR8 JAK2 ARPC1B EEF1D NEFM MAPK7 PPM1J MBP CUX1 NUMA1 ATP1A1 PGR ATG13 PDE6G PPP1R12A
RPS6KA1 PER2 HSPH1 SYN3 EIF2AK2 IREB2 BCL2 FOXO4 STAT5A RAB34 HAS2 CDKN1A CDC25B STK38L MAPKAPK5 KCNK2 HMGN1 H2BC3 PI4KB CDC37 LRP1 FXYD1 HMGCR MAP2 ARHGAP42
AKT3 LATS1 IL4R PIP5K1C OSBPL9 CERT1 MAPKAPK2 TNK2 AHR SGK1 MAP2K3 FZD3 SIPA1L1 PKN1 NME1 SYK GBF1 TNNI3 HK2 FADD HSPB1 CDK2 CBX3 EGLN2 PRKCE
VASP MDM4 TNP2 CASP9 RAPGEF1 KDR PARD6A BIK CSF1R DAB1 PAK5 ARHGEF15 ERBB2 FBXW8 PDE3A RAB3IP TPT1 EIF2S1 VIPAS39 LRP6 SMARCAL1 MAP1B CSNK1E GPSM2 EPAS1
KCNA2 ICAM1 NF2 CCNH TRIM28 YBX1 CORO7 RAD17 ELMO1 SNAI1 DUSP5 KMT2A MYO6 TARDBP ESR2 MUC1 CHUK PDE4A CYCS TSC1 CDKN1B EPHA3 IGF1R FMR1 PRKAB1
SLC1A2 BRCA1 EIF4EBP2 INCENP NR5A1 ATG5 RPTOR XRCC4 PITPNB PRKCA SAV1 CDK16 APOBEC3G PTPRA PDE10A NSFL1C PLIN1 MECP2 CACNG2 GJC1 CCNA2 PEBP1 SPHK1 ATF2 HMGA1
SNAP25 CDC25A STK11 MAP3K9 RXRA HDAC5 YES1 PRKCB CCT2 LIMK2 TOB1 DGAT1 FER TRPC4 CDK1 EIF2AK4 COP1 DLG4 NEDD1 SSH1 NEK2 EIF4E OPN4 PEA15 IRS1
CARHSP1 INSR KRT17 AGER INPPL1 ENAH MAF1 DBNL MRPL10 PACS2 RUNX1 LLGL2 CTNND1 TLK1 PDHA1 CLOCK NDUFS4 CITED2 DDR1 RDX LIPE SF1 DYRK1A PDIA6 MEF2D
CFL1 SIVA1 GABRB2 KCNJ3 WNK1 PXN POLH GRIN2B MMP2 APLP2 HTR2A CHEK1 SKP2 PLK2 CRTC2 SHCBP1 FOXK2 CHRM4 SRPK1 PRSS1 RASGRF1 STAT5B GHR RAB24 CTNND2
CEBPA CEP55 TIAM1 H2BC15 PDCD10 ATM BMAL1 PIK3AP1 RRN3 KCNJ4 GABRG2 KAT5 SRF PGAM1 SGK3 ESPL1 YAP1 EPB41 CRY1 TEK MAPK8 SPAG5 SMAD2 HSPB8 MAFA
ARPP19 CREB1 HMGB1 RIOK2 CYP19A1 GNAZ EEF1A1 ELK1 WEE2 PPARG PRKACA ATR ILK STMN1 GJA1 AKT1S1 RPS5 MAP1LC3B NFATC4 SLC12A3 MARK3 CTBP1 EIF4B PELI1 DAP
BSN CCND1 CCNB1 HNRNPC GJD2 FOXO3 BAD CBX5 TBC1D1 SMAD3 GSK3B LPO PIK3R1 GGA1 SH3BP2 ODC1 DAP3 WASL MEGF10 TPH2 STK4 TLE1 LLGL1 CCNE1 LIMK1
GRIA2 KCNC3 SCRIB MARK2 CDC25C KCNN4 ZC3HC1 CBX1 ABI1 DNMT1 PPP1R14B RUNX2 PIK3C3 RET MEF2A CAMK1 ESR1 PRKCD NME2 STAT4 POLDIP3 SPTBN1 GORASP2 TP53BP1 USP7
SOX9 NCF1 CREBBP MAP3K5 CDC27 H2AC13 LIG4 CDK4 EP300 SLC12A4 NDEL1 MKNK1 GSK3A FOS PJA2 MTOR HNRNPA1 ANKRD6 MKLN1 PARD3 SIK1 TH TOB2 WASF1 PSEN1
NFKBIA TJP1 H3C1 SCN5A APLF SCN2A LILRB2 NOS3 MAPK8IP3 CACNA1B MYH9 HOXB7 ERF EEF2 XRCC6 AQP1 LIG3 SYN2 L1CAM VCP CHEK2 CFTR GTF2I ADD2 MAP3K7
PIN1 EIF4G1 SNCA UNC5C WWTR1 TAF7 ACACA KMT5A HLTF PRKD1 MYL9 MARCKS CRK EGFR SHC1 TGFBR2 P2RX2 NEUROG1 XRCC1 MAP4K1 KCNK10 PPP1R2 MYC AICDA PPP1R9A
DNM1L PIKFYVE YWHAQ SNCB PANX2 AKT1 EZR NRL GRB10 DYRK2 INPP5D CDK10 APEX1 GYS1 SIRT1 DPYSL2 SLC9A1 CORO1B CCNE2 ACO1 CDK5 ABL1 DOK1 PRKCI AURKB
MC1R ERBB3 CTTN KIF2C NR3C1 NEUROG2 ATF1 PRL MSN AKT2 CDC34 CKAP4 PFKFB1 GRIK2 CDC6 RCC1 EN2 COX5B EIF2AK3 NFKB1 PTEN VDR SEC63 CBLC GLI2
PTPN12 STAT1 CAMK4 CTNNB1 CABS1 EEF2K IKBKB IRS2 KSR1 RHEB DYNLL2 EIF4G3 PDPK1 PTK2 MAP2K2 CSNK1A1 PDGFRB LPP PCGF6 JUN TRHR MAF RARA SLC29A1 MOB1B
FOXO1 AURKA DIXDC1 CUL5 ATXN1 ABCC8 CSNK2B MAP2K4 TOP1 STK38 MAP2K1 CAD GOLGA2 DYNLT1 FLNA CRMP1 ZBED3 RAB11FIP5 SSB CBLB CALD1 SPRY2 OPRK1 DLGAP5 DYNLL1
PPP2CA MAP3K4 LGALS3 BRSK2 RPS6KA5 AXIN1 NACC1 SMAD1 SLC9A3 MAPK1 STAT3 KCND2 EPHB1 NFKBIB CAV1 HIF1A VDAC1 CNP CDC42 VANGL2 RELA ULK1 APP MAPKAPK3 CPLX1
DCK PPP1CA GRM1 H3-3A GRIA1 CDC20 GFPT2 STMN2 SH3PXD2A PRKD2

Gene set: mammalian
